SCARB2 (Homo sapiens): relations recorded in curated interaction databases

SCARB2 interacts with A2M (IntAct) [PMID 17174955]; ABCD3 (IntAct/BioGRID) [PMID 30833792]; ACTA2 (IntAct) [PMID 30833792]; ACTB (IntAct) [PMID 17174955]; ACTBL2 (IntAct/BioGRID) [PMID 30833792]; ACTL6A (IntAct/BioGRID) [PMID 30833792]; ACTR1A (IntAct/BioGRID) [PMID 30833792]; ACTR2 (IntAct/BioGRID) [PMID 30833792]; ACTR3 (IntAct/BioGRID) [PMID 30833792]; ALPI (IntAct/BioGRID) [PMID 30833792]; ALPP (IntAct) [PMID 17174955]; AP3S1 (BioGRID/HPRD) [PMID 12370188, 15469849]; AP3S2 (BioGRID) [PMID 15469849]; APEX1 (BioGRID) [PMID 28986522]; APOD (IntAct) [PMID 17174955]; ARHGAP11A (IntAct/BioGRID) [PMID 30833792]; ARL8B (IntAct) [PMID 17174955]; ARPC1B (IntAct/BioGRID) [PMID 30833792]; ARPC2 (IntAct/BioGRID) [PMID 30833792]; ARPC3 (IntAct/BioGRID) [PMID 30833792]; ARPC4 (IntAct/BioGRID) [PMID 30833792]; ASAH1 (IntAct) [PMID 17174955]; ATAD3B (IntAct/BioGRID) [PMID 30833792]; ATP4A (BioGRID) [PMID 17255364]; ATP5F1A (IntAct) [PMID 17174955].
SCARB2 interacts with ATP5F1B (IntAct) [PMID 17174955]; ATP6V0D1 (IntAct/BioGRID) [PMID 17174955, 30833792]; ATP6V1A (IntAct) [PMID 17174955, 21674799]; ATP6V1B1 (BioGRID) [PMID 21674799]; ATP6V1B2 (IntAct) [PMID 17174955]; AZU1 (IntAct) [PMID 17174955]; BCAS2 (IntAct/BioGRID) [PMID 30833792]; BSG (IntAct/BioGRID) [PMID 30833792]; BST2 (IntAct/BioGRID) [PMID 30833792]; C11orf98 (IntAct/BioGRID) [PMID 30833792]; C9orf78 (BioGRID) [PMID 35241646]; CACNA2D1 (IntAct/BioGRID) [PMID 30833792]; CAPN6 (IntAct) [PMID 17174955]; CAPZA1 (IntAct/BioGRID) [PMID 30833792]; CAPZB (IntAct/BioGRID) [PMID 30833792]; CCN6 (BioGRID) [PMID 26186194]; CD109 (IntAct/BioGRID) [PMID 30833792]; CD81 (IntAct) [PMID 32900848]; CDK7 (BioGRID) [PMID 36042349]; CEBPZ (IntAct/BioGRID) [PMID 30833792]; CKMT1A (IntAct) [PMID 17174955]; CKMT1B (IntAct) [PMID 17174955]; CLDN19 (IntAct/BioGRID) [PMID 32296183]; CLGN (BioGRID) [PMID 33961781]; CLU (IntAct/BioGRID) [PMID 30833792].
SCARB2 interacts with CNP (IntAct/BioGRID) [PMID 30833792]; COL5A1 (IntAct/BioGRID) [PMID 30833792]; CSNK2A2 (BioGRID) [PMID 35271311]; CTBP1 (IntAct) [PMID 31041561]; CTSG (IntAct) [PMID 17174955]; CTTN (IntAct/BioGRID) [PMID 30833792]; CYB5B (BioGRID) [PMID 31536960]; CYP11A1 (IntAct) [PMID 17174955]; CYP19A1 (IntAct) [PMID 17174955]; CYP26B1 (BioGRID) [PMID 33961781]; DDOST (IntAct) [PMID 17174955]; DDX1 (BioGRID) [PMID 22939629]; DDX23 (IntAct/BioGRID) [PMID 30833792]; DDX50 (IntAct/BioGRID) [PMID 30833792]; DDX54 (IntAct/BioGRID) [PMID 30833792]; DHX15 (IntAct/BioGRID) [PMID 30833792]; DKC1 (IntAct/BioGRID) [PMID 30833792]; DLST (IntAct) [PMID 17174955]; DST (IntAct/BioGRID) [PMID 30833792]; DSTN (IntAct/BioGRID) [PMID 30833792]; EBNA1BP2 (IntAct/BioGRID) [PMID 30833792]; EFTUD2 (IntAct/BioGRID) [PMID 30833792]; EIF2AK2 (IntAct/BioGRID) [PMID 26496610]; EMC1 (BioGRID) [PMID 27342126]; ERGIC3 (IntAct/BioGRID) [PMID 32296183].
SCARB2 interacts with EXOSC2 (IntAct/BioGRID) [PMID 30833792]; EXOSC9 (IntAct/BioGRID) [PMID 30833792]; FLNA (IntAct/BioGRID) [PMID 30833792]; FLNB (IntAct/BioGRID) [PMID 30833792]; FLOT1 (IntAct/BioGRID) [PMID 30833792]; GALNT2 (IntAct/BioGRID) [PMID 30833792]; GAPDH (IntAct) [PMID 17174955]; GBA1 (IntAct/BioGRID) [PMID 17174955, 30833792, 34644545, 35420441]; GCDH (IntAct/BioGRID) [PMID 30833792]; GEM (BioGRID) [PMID 26186194]; GLB1 (IntAct) [PMID 17174955]; GLMN (IntAct/BioGRID) [PMID 28514442]; GNL2 (IntAct/BioGRID) [PMID 30833792]; GPR37L1 (IntAct/BioGRID) [PMID 32296183]; GPX8 (IntAct/BioGRID) [PMID 32296183]; GSTP1 (IntAct/BioGRID) [PMID 30833792]; GUCA1B (BioGRID) [PMID 33961781]; GUSB (IntAct) [PMID 17174955]; HDAC2 (IntAct) [PMID 30833792]; HIBADH (IntAct/BioGRID) [PMID 32296183]; HK1 (BioGRID) [PMID 31536960]; HSP90AB2P (IntAct/BioGRID) [PMID 30833792]; HSPA1A (BioGRID) [PMID 32687490]; HSPA1B (BioGRID) [PMID 32687490]; HSPA5 (IntAct) [PMID 17174955].
SCARB2 interacts with HSPA7 (BioGRID) [PMID 32687490]; HSPB1 (IntAct/BioGRID) [PMID 30833792]; HSPD1 (IntAct/BioGRID) [PMID 17174955, 22939629]; IMPDH2 (IntAct/BioGRID) [PMID 30833792]; INF2 (IntAct/BioGRID) [PMID 30833792]; ITPR1 (IntAct/BioGRID) [PMID 30833792]; ITPR3 (IntAct/BioGRID) [PMID 30833792]; ITPRID2 (IntAct/BioGRID) [PMID 30833792]; KIAA1671 (IntAct/BioGRID) [PMID 30833792]; KRT18 (IntAct/BioGRID) [PMID 30833792]; KTN1 (IntAct/BioGRID) [PMID 30833792]; L2HGDH (IntAct/BioGRID) [PMID 30833792]; LAMB1 (IntAct/BioGRID) [PMID 30833792]; LAMP1 (BioGRID) [PMID 35271311]; LAPTM4B (IntAct/BioGRID) [PMID 32296183]; LAS1L (IntAct/BioGRID) [PMID 30833792]; LGALS8 (BioGRID) [PMID 26186194]; LGALS9 (BioGRID) [PMID 31995728]; LMNA (BioGRID) [PMID 24623722]; LMO7 (IntAct/BioGRID) [PMID 30833792]; LRCH3 (IntAct/BioGRID) [PMID 30833792]; LYAR (BioGRID) [PMID 30833792]; MAOA (IntAct) [PMID 17174955]; MAPT (IntAct) [PMID 35063084]; MKI67 (IntAct/BioGRID) [PMID 30833792].
SCARB2 interacts with MPO (IntAct) [PMID 17174955]; MTX2 (IntAct/BioGRID) [PMID 30833792]; MYO19 (IntAct/BioGRID) [PMID 30833792]; MYO1C (BioGRID) [PMID 30833792]; MYOF (IntAct/BioGRID) [PMID 26496610]; NAALADL2 (BioGRID) [PMID 26186194]; NAT10 (IntAct/BioGRID) [PMID 30833792]; NFKB2 (IntAct/BioGRID) [PMID 30833792]; NIP7 (IntAct/BioGRID) [PMID 30833792]; NKRF (IntAct/BioGRID) [PMID 30833792]; NOC2L (IntAct/BioGRID) [PMID 30833792]; NOL6 (IntAct/BioGRID) [PMID 30833792]; NONO (IntAct/BioGRID) [PMID 22939629, 30833792]; NOP56 (IntAct/BioGRID) [PMID 30833792]; NOP58 (IntAct/BioGRID) [PMID 30833792]; NPC1 (BioGRID) [PMID 33144569]; NSA2 (IntAct/BioGRID) [PMID 30833792]; NTRK1 (BioGRID) [PMID 25921289]; NUMA1 (IntAct/BioGRID) [PMID 30833792]; PALM2AKAP2 (IntAct/BioGRID) [PMID 30833792]; PCM1 (IntAct/BioGRID) [PMID 30833792]; PDCD11 (IntAct/BioGRID) [PMID 30833792]; PDCD6 (IntAct/BioGRID) [PMID 30833792]; PEX14 (IntAct/BioGRID) [PMID 30833792]; PGAM5 (IntAct/BioGRID) [PMID 30833792].
SCARB2 interacts with PICALM (IntAct/BioGRID) [PMID 30833792]; PLEKHG3 (IntAct/BioGRID) [PMID 30833792]; PNKD (IntAct/BioGRID) [PMID 26496610]; POLR1C (IntAct/BioGRID) [PMID 30833792]; POLRMT (IntAct/BioGRID) [PMID 30833792]; PPAN (IntAct/BioGRID) [PMID 30833792]; PPP1CA (IntAct/BioGRID) [PMID 30833792]; PRDX5 (IntAct/BioGRID) [PMID 30833792]; PRKN (BioGRID) [PMID 35256949]; PRPF6 (IntAct/BioGRID) [PMID 30833792]; PRPF8 (IntAct/BioGRID) [PMID 26496610, 30833792]; PRTN3 (IntAct) [PMID 17174955]; PSAT1 (IntAct/BioGRID) [PMID 30833792]; PTPRK (IntAct/BioGRID) [PMID 26186194, 28514442, 33961781]; RAB27B (IntAct/BioGRID) [PMID 28514442, 33961781]; RAB2B (BioGRID) [PMID 33961781]; RAD50 (IntAct/BioGRID) [PMID 30833792]; RBM17 (IntAct/BioGRID) [PMID 30833792]; RET (BioGRID) [PMID 30833792]; RFC5 (IntAct/BioGRID) [PMID 30833792]; RFLNB (IntAct/BioGRID) [PMID 30833792]; RHCG (IntAct/BioGRID) [PMID 28514442, 33961781]; RIGI (BioGRID) [PMID 32513696]; RNF4 (BioGRID) [PMID 29180619]; RPS27L (IntAct/BioGRID) [PMID 30833792].
SCARB2 interacts with RSL1D1 (IntAct/BioGRID) [PMID 30833792]; SAMM50 (IntAct/BioGRID) [PMID 30833792]; SCGB1D1 (IntAct/BioGRID) [PMID 28514442]; SDHA (IntAct/BioGRID) [PMID 30833792]; SF3A3 (IntAct/BioGRID) [PMID 30833792]; SF3B1 (IntAct/BioGRID) [PMID 30833792]; SF3B3 (IntAct/BioGRID) [PMID 30833792]; SFPQ (IntAct/BioGRID) [PMID 30833792]; SH2D3A (BioGRID) [PMID 33961781]; SLC25A5 (IntAct) [PMID 17174955]; SLC25A6 (IntAct) [PMID 17174955]; SMC6 (IntAct/BioGRID) [PMID 26496610]; SMU1 (IntAct/BioGRID) [PMID 30833792]; SNRPB (IntAct/BioGRID) [PMID 30833792]; SPAG9 (IntAct/BioGRID) [PMID 28514442, 33961781]; SPTAN1 (IntAct/BioGRID) [PMID 30833792]; SPTBN1 (IntAct/BioGRID) [PMID 30833792]; SPTBN2 (IntAct/BioGRID) [PMID 30833792]; SRP72 (IntAct/BioGRID) [PMID 30833792]; SRRM1 (BioGRID) [PMID 30833792]; SRSF6 (IntAct/BioGRID) [PMID 30833792]; STS (IntAct) [PMID 17174955]; SURF6 (IntAct/BioGRID) [PMID 30833792]; SYNPO (IntAct/BioGRID) [PMID 30833792]; SYT6 (BioGRID) [PMID 33961781].
SCARB2 interacts with TAF15 (BioGRID) [PMID 22939629]; TEX101 (IntAct/BioGRID) [PMID 30097533]; TGOLN2 (BioGRID) [PMID 35696571]; THBS1 (BioGRID/HPRD) [PMID 9478926]; THOC7 (IntAct/BioGRID) [PMID 30833792]; THRAP3 (IntAct/BioGRID) [PMID 30833792]; TMEM192 (BioGRID) [PMID 33545068]; TMOD1 (IntAct/BioGRID) [PMID 30833792]; TMPRSS11B (BioGRID) [PMID 34709727]; TMPRSS2 (BioGRID) [PMID 34709727]; TMPRSS4 (BioGRID) [PMID 34709727]; TOMM22 (BioGRID) [PMID 31536960]; TOMM40 (BioGRID) [PMID 31536960]; TOP2A (IntAct/BioGRID) [PMID 30833792]; TPM2 (IntAct/BioGRID) [PMID 30833792]; TPM4 (IntAct/BioGRID) [PMID 30833792]; TPP1 (IntAct) [PMID 17174955]; TPST1 (BioGRID) [PMID 35420441]; TPST2 (BioGRID) [PMID 35420441]; TRIM67 (BioGRID) [PMID 36215168]; TRIOBP (IntAct/BioGRID) [PMID 30833792]; TWF1 (IntAct/BioGRID) [PMID 30833792]; TWF2 (IntAct/BioGRID) [PMID 30833792]; VAMP3 (IntAct/BioGRID) [PMID 28514442, 33961781]; VDAC1 (IntAct) [PMID 17174955].
SCARB2 interacts with VDAC3 (BioGRID) [PMID 31536960]; WDR18 (IntAct/BioGRID) [PMID 30833792]; XRCC5 (IntAct/BioGRID) [PMID 30833792]; XRCC6 (IntAct/BioGRID) [PMID 30833792]; ZNF598 (BioGRID) [PMID 28685749].